# Alpha-synuclein signaling

Organism: Homo sapiens
Source: Harmonizome dataset PID Pathways
Set type: pathway
Association: protein-pathway associations from curated pathways
Measurement: association by literature curation

Genes (32):
LCK, MAOB, TH, PLD2, UBE2L3, BLK, PARK7, PRKCD, BAD, MAPK3, PRKN, SYK, SRC, SNCA, UCHL1, MAPK1, SLC6A3, STUB1, YES1, LYN, KLK6, PPP2R5D, PLCB2, CSNK2A1, HCK,
PLD1, FGR, FYN, TOR1A, GRK5, FKBP1A, PTK2B

Link: http://public.ndexbio.org/#/network/588134bc-6187-11e5-8ac5-06603eb7f303
